snpc-4 (snRNA-activating protein complex subunit 4 homolog) (part 2 of 4)
Caenorhabditis elegans, GTRD 18.06

Method: at least one ChIP-seq meta-cluster of the factor in the promoter, -1000 to +100 bp from the transcription start site

Bound genes, continued:
21ur-219 21ur-2193 21ur-2195 21ur-2197 21ur-2198 21ur-220 21ur-2200 21ur-2205 21ur-2209 21ur-2211 21ur-2212 21ur-2213 21ur-2214 21ur-2215 21ur-222 21ur-2221 21ur-2227 21ur-223 21ur-2230 21ur-2232 21ur-2235 21ur-2237 21ur-2239 21ur-2243 21ur-2244
21ur-2250 21ur-2251 21ur-2253 21ur-2255 21ur-2256 21ur-226 21ur-2261 21ur-2263 21ur-2265 21ur-2266 21ur-2268 21ur-2270 21ur-2272 21ur-2273 21ur-2275 21ur-2276 21ur-2277 21ur-2278 21ur-2280 21ur-2283 21ur-2285 21ur-2286 21ur-229 21ur-2291 21ur-2293
21ur-2294 21ur-2295 21ur-2296 21ur-2297 21ur-2298 21ur-23 21ur-2303 21ur-2305 21ur-2306 21ur-2307 21ur-2308 21ur-2312 21ur-2317 21ur-2319 21ur-232 21ur-2322 21ur-2324 21ur-2325 21ur-2327 21ur-2329 21ur-2331 21ur-2332 21ur-2333 21ur-2336 21ur-2338
21ur-2339 21ur-234 21ur-2342 21ur-2343 21ur-2344 21ur-2345 21ur-235 21ur-2351 21ur-2352 21ur-2353 21ur-2359 21ur-236 21ur-2361 21ur-2364 21ur-2366 21ur-2367 21ur-2368 21ur-2371 21ur-2373 21ur-2374 21ur-2375 21ur-2377 21ur-2378 21ur-2383 21ur-2384
21ur-2385 21ur-2388 21ur-2389 21ur-239 21ur-2391 21ur-2392 21ur-2396 21ur-2399 21ur-24 21ur-2406 21ur-2407 21ur-2412 21ur-2418 21ur-2421 21ur-2422 21ur-2423 21ur-2424 21ur-243 21ur-2431 21ur-2432 21ur-2433 21ur-2440 21ur-2442 21ur-2446 21ur-2447
21ur-2449 21ur-2452 21ur-2456 21ur-246 21ur-2460 21ur-2462 21ur-2465 21ur-2467 21ur-2468 21ur-2469 21ur-2470 21ur-2472 21ur-2476 21ur-2477 21ur-248 21ur-2482 21ur-2486 21ur-2487 21ur-2491 21ur-2492 21ur-2493 21ur-2494 21ur-2495 21ur-2497 21ur-2501
21ur-2503 21ur-251 21ur-2510 21ur-2513 21ur-2517 21ur-2519 21ur-2523 21ur-2525 21ur-2526 21ur-2527 21ur-2528 21ur-2530 21ur-2531 21ur-2532 21ur-2533 21ur-2535 21ur-2537 21ur-2538 21ur-2539 21ur-2542 21ur-2543 21ur-2547 21ur-2548 21ur-2549 21ur-2550
21ur-2551 21ur-2554 21ur-2557 21ur-2558 21ur-2561 21ur-2562 21ur-2563 21ur-2564 21ur-2565 21ur-2569 21ur-2570 21ur-2572 21ur-2573 21ur-2574 21ur-2575 21ur-2576 21ur-2579 21ur-2586 21ur-2587 21ur-259 21ur-2592 21ur-2595 21ur-2598 21ur-2599 21ur-26
21ur-260 21ur-2601 21ur-2603 21ur-2605 21ur-2606 21ur-2607 21ur-2608 21ur-2609 21ur-2611 21ur-2612 21ur-2613 21ur-2616 21ur-2617 21ur-2618 21ur-262 21ur-2620 21ur-2621 21ur-2622 21ur-2627 21ur-2628 21ur-2629 21ur-263 21ur-2634 21ur-2640 21ur-2643
21ur-2644 21ur-2647 21ur-2655 21ur-2656 21ur-2657 21ur-266 21ur-2660 21ur-2666 21ur-2668 21ur-2672 21ur-2674 21ur-2676 21ur-2679 21ur-2683 21ur-2684 21ur-2685 21ur-2686 21ur-2689 21ur-269 21ur-2690 21ur-2691 21ur-2693 21ur-2694 21ur-2695 21ur-2698
21ur-2700 21ur-2702 21ur-2703 21ur-2708 21ur-2711 21ur-2712 21ur-2715 21ur-2717 21ur-2718 21ur-2719 21ur-2723 21ur-2724 21ur-2725 21ur-2727 21ur-2731 21ur-2734 21ur-2737 21ur-274 21ur-2741 21ur-2742 21ur-2747 21ur-2748 21ur-275 21ur-2752 21ur-2755
21ur-2756 21ur-2759 21ur-276 21ur-2760 21ur-2762 21ur-2763 21ur-2764 21ur-2767 21ur-2768 21ur-2769 21ur-2770 21ur-2771 21ur-2772 21ur-2774 21ur-2775 21ur-2780 21ur-2782 21ur-2784 21ur-2785 21ur-2787 21ur-2789 21ur-2792 21ur-2793 21ur-2796 21ur-2802
21ur-2804 21ur-2808 21ur-2810 21ur-2813 21ur-2814 21ur-2816 21ur-2818 21ur-2819 21ur-2822 21ur-2824 21ur-2825 21ur-2826 21ur-2827 21ur-2828 21ur-283 21ur-2830 21ur-2833 21ur-2835 21ur-2837 21ur-2842 21ur-2843 21ur-2846 21ur-2848 21ur-2861 21ur-2862
21ur-2866 21ur-2867 21ur-287 21ur-2871 21ur-2873 21ur-2875 21ur-2880 21ur-2885 21ur-2887 21ur-2888 21ur-289 21ur-2892 21ur-2894 21ur-2897 21ur-2900 21ur-2901 21ur-2903 21ur-2904 21ur-2905 21ur-2907 21ur-2908 21ur-2911 21ur-2912 21ur-2913 21ur-2914
21ur-2915 21ur-2916 21ur-2918 21ur-2919 21ur-292 21ur-2921 21ur-2922 21ur-2925 21ur-2926 21ur-2927 21ur-2930 21ur-2931 21ur-2932 21ur-2934 21ur-2936 21ur-2937 21ur-2940 21ur-2941 21ur-2949 21ur-295 21ur-2951 21ur-2952 21ur-2954 21ur-2963 21ur-2969
21ur-2973 21ur-2975 21ur-2977 21ur-2983 21ur-2986 21ur-2988 21ur-2989 21ur-299 21ur-2990 21ur-2991 21ur-2993 21ur-2995 21ur-30 21ur-3000 21ur-3001 21ur-3006 21ur-3007 21ur-3008 21ur-3009 21ur-301 21ur-3010 21ur-3012 21ur-3014 21ur-3016 21ur-3019
21ur-3020 21ur-3023 21ur-3024 21ur-3025 21ur-303 21ur-3032 21ur-3034 21ur-3039 21ur-304 21ur-3040 21ur-3044 21ur-3045 21ur-3047 21ur-305 21ur-3051 21ur-3055 21ur-3059 21ur-3061 21ur-3062 21ur-3063 21ur-3065 21ur-307 21ur-3072 21ur-3073 21ur-3075
21ur-3076 21ur-3077 21ur-3079 21ur-308 21ur-3081 21ur-3083 21ur-3088 21ur-309 21ur-3093 21ur-3095 21ur-3098 21ur-31 21ur-3100 21ur-3103 21ur-3104 21ur-3106 21ur-311 21ur-3115 21ur-3116 21ur-3117 21ur-3121 21ur-3125 21ur-3129 21ur-3130 21ur-3132
21ur-3133 21ur-3135 21ur-3137 21ur-3138 21ur-3139 21ur-314 21ur-3142 21ur-3148 21ur-3151 21ur-3152 21ur-3154 21ur-3156 21ur-3157 21ur-3158 21ur-316 21ur-3163 21ur-3164 21ur-3167 21ur-3168 21ur-3170 21ur-3173 21ur-3175 21ur-3180 21ur-3191 21ur-3192
21ur-320 21ur-3201 21ur-3205 21ur-3212 21ur-3213 21ur-3214 21ur-3219 21ur-3220 21ur-3224 21ur-3227 21ur-323 21ur-3231 21ur-3233 21ur-3234 21ur-3240 21ur-3243 21ur-3245 21ur-3247 21ur-3248 21ur-3249 21ur-3250 21ur-3251 21ur-3254 21ur-3257 21ur-326
21ur-3261 21ur-3262 21ur-3263 21ur-3268 21ur-3270 21ur-3272 21ur-3276 21ur-3277 21ur-3278 21ur-3281 21ur-3282 21ur-3284 21ur-3285 21ur-3287 21ur-3288 21ur-3291 21ur-3292 21ur-3293 21ur-3299 21ur-3300 21ur-3301 21ur-3305 21ur-3307 21ur-3311 21ur-3312
21ur-3316 21ur-3317 21ur-3319 21ur-3320 21ur-3321 21ur-3322 21ur-333 21ur-3330 21ur-3331 21ur-3334 21ur-3336 21ur-3337 21ur-3338 21ur-334 21ur-3341 21ur-3345 21ur-3346 21ur-3347 21ur-3348 21ur-3350 21ur-3353 21ur-3357 21ur-3358 21ur-3360 21ur-3361
21ur-3362 21ur-3364 21ur-3370 21ur-3371 21ur-3373 21ur-3374 21ur-3375 21ur-3378 21ur-3379 21ur-3381 21ur-3382 21ur-3383 21ur-3384 21ur-3385 21ur-3391 21ur-3392 21ur-3393 21ur-3396 21ur-3397 21ur-3398 21ur-3399 21ur-34 21ur-3401 21ur-3402 21ur-3406
21ur-3407 21ur-3408 21ur-3409 21ur-3412 21ur-3414 21ur-3415 21ur-3417 21ur-3418 21ur-3420 21ur-3422 21ur-3423 21ur-3426 21ur-343 21ur-3430 21ur-3431 21ur-3436 21ur-3439 21ur-344 21ur-3447 21ur-3449 21ur-345 21ur-3452 21ur-3454 21ur-3456 21ur-3458
21ur-3459 21ur-346 21ur-3462 21ur-3468 21ur-3470 21ur-3471 21ur-3472 21ur-3473 21ur-3474 21ur-3481 21ur-3485 21ur-3488 21ur-3489 21ur-349 21ur-3490 21ur-3493 21ur-3494 21ur-3497 21ur-3498 21ur-3499 21ur-35 21ur-350 21ur-3500 21ur-3502 21ur-3503
21ur-3515 21ur-3517 21ur-3519 21ur-3521 21ur-3522 21ur-3523 21ur-3526 21ur-3532 21ur-3535 21ur-3537 21ur-3539 21ur-3540 21ur-3543 21ur-3546 21ur-3548 21ur-355 21ur-3551 21ur-3555 21ur-3557 21ur-3558 21ur-356 21ur-3560 21ur-3561 21ur-3562 21ur-3565
21ur-3570 21ur-3571 21ur-3574 21ur-3577 21ur-3580 21ur-3582 21ur-3587 21ur-3589 21ur-359 21ur-3592 21ur-3593 21ur-3596 21ur-3598 21ur-3599 21ur-36 21ur-360 21ur-3602 21ur-3605 21ur-3608 21ur-3609 21ur-361 21ur-3611 21ur-3612 21ur-3615 21ur-3619
21ur-3620 21ur-3624 21ur-3631 21ur-3637 21ur-3639 21ur-3643 21ur-3649 21ur-3650 21ur-3652 21ur-3653 21ur-3655 21ur-366 21ur-3662 21ur-3664 21ur-367 21ur-3670 21ur-3671 21ur-3672 21ur-3673 21ur-3675 21ur-3677 21ur-3678 21ur-3680 21ur-3686 21ur-3692
21ur-3693 21ur-3695 21ur-370 21ur-3702 21ur-3705 21ur-3709 21ur-3713 21ur-3715 21ur-3718 21ur-372 21ur-3720 21ur-3721 21ur-3723 21ur-3724 21ur-3726 21ur-3730 21ur-3731 21ur-3732 21ur-3736 21ur-374 21ur-3746 21ur-3747 21ur-3751 21ur-3753 21ur-3754
21ur-3756 21ur-3759 21ur-376 21ur-3760 21ur-3761 21ur-3762 21ur-3763 21ur-3765 21ur-377 21ur-3773 21ur-3774 21ur-3776 21ur-3777 21ur-378 21ur-3782 21ur-3784 21ur-3785 21ur-3787 21ur-3790 21ur-3791 21ur-3793 21ur-3794 21ur-3798 21ur-380 21ur-3802
21ur-3806 21ur-3807 21ur-3811 21ur-3816 21ur-3817 21ur-3819 21ur-382 21ur-3822 21ur-3823 21ur-3824 21ur-3826 21ur-3827 21ur-3830 21ur-3834 21ur-3837 21ur-3838 21ur-384 21ur-3840 21ur-3841 21ur-3842 21ur-3847 21ur-3848 21ur-3849 21ur-3850 21ur-3851
21ur-3852 21ur-3853 21ur-3855 21ur-3856 21ur-3858 21ur-3866 21ur-3868 21ur-3869 21ur-387 21ur-3870 21ur-3871 21ur-3872 21ur-3875 21ur-3879 21ur-3880 21ur-3881 21ur-3885 21ur-3886 21ur-3889 21ur-389 21ur-3890 21ur-3893 21ur-3895 21ur-3896 21ur-3899
21ur-3900 21ur-3901 21ur-3902 21ur-3903 21ur-3904 21ur-3906 21ur-3907 21ur-3909 21ur-3910 21ur-3915 21ur-3916 21ur-3918 21ur-3919 21ur-3920 21ur-3921 21ur-3923 21ur-3924 21ur-3927 21ur-3930 21ur-3931 21ur-3934 21ur-3935 21ur-3937 21ur-3938 21ur-394
21ur-3942 21ur-3944 21ur-3945 21ur-3946 21ur-3948 21ur-395 21ur-3951 21ur-3952 21ur-3957 21ur-3959 21ur-396 21ur-3960 21ur-3961 21ur-3962 21ur-3963 21ur-3964 21ur-3965 21ur-3969 21ur-3970 21ur-3972 21ur-3973 21ur-3974 21ur-3977 21ur-3981 21ur-3984
21ur-3988 21ur-3990 21ur-3991 21ur-3992 21ur-3993 21ur-3994 21ur-3995 21ur-3997 21ur-3998 21ur-3999 21ur-40 21ur-400 21ur-4000 21ur-4004 21ur-4006 21ur-4008 21ur-4012 21ur-4014 21ur-4016 21ur-4017 21ur-4018 21ur-402 21ur-4023 21ur-4024 21ur-4026
21ur-4033 21ur-4034 21ur-4036 21ur-4037 21ur-4038 21ur-404 21ur-4040 21ur-4041 21ur-4043 21ur-4045 21ur-4049 21ur-4050 21ur-4055 21ur-4058 21ur-4060 21ur-4061 21ur-4062 21ur-4069 21ur-407 21ur-4073 21ur-4074 21ur-4075 21ur-4076 21ur-4077 21ur-4078
21ur-4079 21ur-4080 21ur-4082 21ur-4083 21ur-4085 21ur-4086 21ur-409 21ur-4090 21ur-4094 21ur-4096 21ur-410 21ur-4100 21ur-4104 21ur-4107 21ur-4108 21ur-4109 21ur-4112 21ur-4113 21ur-4116 21ur-4117 21ur-4120 21ur-4121 21ur-4126 21ur-4127 21ur-4130
21ur-4131 21ur-4133 21ur-4134 21ur-4135 21ur-4138 21ur-4139 21ur-4140 21ur-4142 21ur-4143 21ur-4144 21ur-4145 21ur-4147 21ur-4148 21ur-4150 21ur-4151 21ur-4154 21ur-416 21ur-4160 21ur-4163 21ur-4164 21ur-4166 21ur-4167 21ur-4169 21ur-4172 21ur-4173
21ur-4176 21ur-4179 21ur-418 21ur-4183 21ur-4184 21ur-4185 21ur-4187 21ur-4188 21ur-4190 21ur-4193 21ur-4196 21ur-4197 21ur-420 21ur-4205 21ur-4209 21ur-4215 21ur-4216 21ur-4217 21ur-4219 21ur-4222 21ur-4225 21ur-4227 21ur-4228 21ur-4229 21ur-4232
21ur-4236 21ur-4238 21ur-4239 21ur-4240 21ur-4243 21ur-4244 21ur-4245 21ur-425 21ur-4251 21ur-4255 21ur-4259 21ur-426 21ur-4261 21ur-4269 21ur-427 21ur-4272 21ur-4273 21ur-4274 21ur-4275 21ur-4279 21ur-4281 21ur-4282 21ur-4285 21ur-4287 21ur-4288
21ur-429 21ur-4290 21ur-4291 21ur-4295 21ur-4298 21ur-43 21ur-430 21ur-4303 21ur-4304 21ur-4305 21ur-4309 21ur-4313 21ur-4316 21ur-4319 21ur-4321 21ur-4322 21ur-4323 21ur-4325 21ur-4327 21ur-4328 21ur-4329 21ur-4330 21ur-4331 21ur-4332 21ur-4333
21ur-4337 21ur-4339 21ur-4341 21ur-4344 21ur-4348 21ur-4349 21ur-4354 21ur-4355 21ur-4356 21ur-4357 21ur-4359 21ur-4360 21ur-4362 21ur-4363 21ur-4364 21ur-4369 21ur-437 21ur-4371 21ur-4373 21ur-4375 21ur-4377 21ur-4378 21ur-4379 21ur-438 21ur-4381
21ur-4382 21ur-4383 21ur-4385 21ur-4389 21ur-4390 21ur-4391 21ur-4394 21ur-4398 21ur-4401 21ur-4402 21ur-4406 21ur-4408 21ur-4413 21ur-4414 21ur-4415 21ur-4416 21ur-442 21ur-4423 21ur-4429 21ur-4432 21ur-4433 21ur-4434 21ur-4435 21ur-4438 21ur-444
21ur-4442 21ur-4444 21ur-4448 21ur-4449 21ur-4453 21ur-4455 21ur-4456 21ur-4457 21ur-4459 21ur-4461 21ur-4462 21ur-4464 21ur-4465 21ur-4466 21ur-4470 21ur-4473 21ur-4474 21ur-4475 21ur-4476 21ur-4479 21ur-4482 21ur-4486 21ur-4489 21ur-4490 21ur-4496
21ur-4498 21ur-4500 21ur-4501 21ur-4503 21ur-4505 21ur-4509 21ur-4510 21ur-4512 21ur-4513 21ur-4515 21ur-4516 21ur-4517 21ur-4518 21ur-4523 21ur-4527 21ur-4528 21ur-453 21ur-4530 21ur-4533 21ur-4534 21ur-4535 21ur-4541 21ur-4544 21ur-4545 21ur-4547
21ur-4548 21ur-4551 21ur-4553 21ur-4554 21ur-456 21ur-4562 21ur-4568 21ur-4570 21ur-4571 21ur-4572 21ur-4573 21ur-4575 21ur-4576 21ur-4578 21ur-458 21ur-4580 21ur-4582 21ur-4587 21ur-4591 21ur-4594 21ur-4595 21ur-4596 21ur-46 21ur-4600 21ur-4602
21ur-4606 21ur-4608 21ur-4609 21ur-4610 21ur-4611 21ur-4612 21ur-4613 21ur-4615 21ur-4616 21ur-4621 21ur-4624 21ur-4625 21ur-4626 21ur-4627 21ur-4631 21ur-4632 21ur-4633 21ur-4634 21ur-4637 21ur-4640 21ur-4641 21ur-4642 21ur-4643 21ur-4644 21ur-4648
21ur-4649 21ur-465 21ur-4651 21ur-4652 21ur-4655 21ur-4656 21ur-4661 21ur-4666 21ur-4667 21ur-467 21ur-4670 21ur-4674 21ur-4675 21ur-4677 21ur-4679 21ur-468 21ur-4689 21ur-469 21ur-4691 21ur-4692 21ur-4696 21ur-4698 21ur-47 21ur-470 21ur-4702
21ur-4703 21ur-4707 21ur-4708 21ur-4711 21ur-4712 21ur-4713 21ur-4714 21ur-4718 21ur-472 21ur-4725 21ur-4726 21ur-4728 21ur-4729 21ur-473 21ur-4730 21ur-4735 21ur-4737 21ur-4738 21ur-474 21ur-4741 21ur-4743 21ur-4744 21ur-4745 21ur-4746 21ur-4747
21ur-4750 21ur-4753 21ur-4755 21ur-4759 21ur-476 21ur-4760 21ur-4763 21ur-4765 21ur-4766 21ur-4767 21ur-4768 21ur-4772 21ur-4774 21ur-4777 21ur-4779 21ur-478 21ur-4786 21ur-4787 21ur-4788 21ur-4789 21ur-4790 21ur-4792 21ur-4793 21ur-4794 21ur-4795
21ur-4797 21ur-4802 21ur-4804 21ur-4805 21ur-4807 21ur-481 21ur-4810 21ur-4811 21ur-4812 21ur-4813 21ur-4814 21ur-4819 21ur-482 21ur-4821 21ur-4822 21ur-4825 21ur-4829 21ur-4831 21ur-4835 21ur-4837 21ur-4839 21ur-484 21ur-4840 21ur-4842 21ur-4843
21ur-4844 21ur-4849 21ur-4850 21ur-4851 21ur-4852 21ur-4853 21ur-4854 21ur-4858 21ur-486 21ur-4860 21ur-4862 21ur-4866 21ur-4872 21ur-4873 21ur-488 21ur-4880 21ur-4881 21ur-4882 21ur-4883 21ur-4886 21ur-4887 21ur-4888 21ur-4890 21ur-4893 21ur-4894
21ur-4897 21ur-4898 21ur-490 21ur-4903 21ur-4909 21ur-4910 21ur-4914 21ur-4915 21ur-4916 21ur-4919 21ur-492 21ur-4923 21ur-4927 21ur-4929 21ur-4930 21ur-4931 21ur-4934 21ur-4935 21ur-4938 21ur-4939 21ur-494 21ur-4940 21ur-4941 21ur-4943 21ur-4947
21ur-4952 21ur-4957 21ur-4961 21ur-4962 21ur-4964 21ur-4968 21ur-497 21ur-4977 21ur-4978 21ur-4979 21ur-498 21ur-4980 21ur-4983 21ur-4984 21ur-4985 21ur-4986 21ur-4987 21ur-4989 21ur-4994 21ur-4995 21ur-4996 21ur-4997 21ur-4999 21ur-500 21ur-5000
21ur-5001 21ur-5003 21ur-5009 21ur-5012 21ur-5013 21ur-5017 21ur-5019 21ur-5022 21ur-5026 21ur-5032 21ur-5037 21ur-5038 21ur-5039 21ur-504 21ur-5040 21ur-5045 21ur-5046 21ur-5049 21ur-5050 21ur-5052 21ur-5053 21ur-5054 21ur-5055 21ur-5056 21ur-5058
21ur-5059 21ur-5060 21ur-5061 21ur-5062 21ur-5063 21ur-5065 21ur-5067 21ur-5069 21ur-5071 21ur-5076 21ur-5077 21ur-5078 21ur-508 21ur-5080 21ur-5081 21ur-5082 21ur-5084 21ur-5085 21ur-5086 21ur-5087 21ur-5088 21ur-5090 21ur-5092 21ur-5095 21ur-5097
21ur-51 21ur-5101 21ur-5103 21ur-5105 21ur-5107 21ur-5109 21ur-511 21ur-5110 21ur-5111 21ur-5113 21ur-5115 21ur-5119 21ur-512 21ur-5121 21ur-5122 21ur-5124 21ur-5125 21ur-5127 21ur-513 21ur-5131 21ur-5133 21ur-5136 21ur-5140 21ur-5142 21ur-5143
21ur-5144 21ur-5145 21ur-5148 21ur-5149 21ur-515 21ur-5151 21ur-5155 21ur-5156 21ur-5159 21ur-5161 21ur-5164 21ur-5168 21ur-5169 21ur-5170 21ur-5172 21ur-5173 21ur-5177 21ur-5178 21ur-5179 21ur-518 21ur-5180 21ur-5182 21ur-5183 21ur-5184 21ur-5185
21ur-5186 21ur-5190 21ur-5191 21ur-5193 21ur-5194 21ur-5195 21ur-5199 21ur-520 21ur-5203 21ur-5210 21ur-5213 21ur-5214 21ur-5217 21ur-5218 21ur-5219 21ur-522 21ur-5220 21ur-5223 21ur-5227 21ur-5229 21ur-5231 21ur-5232 21ur-5233 21ur-5235 21ur-5237
21ur-5241 21ur-5243 21ur-5247 21ur-5248 21ur-5250 21ur-5253 21ur-5255 21ur-5259 21ur-5261 21ur-5262 21ur-5263 21ur-5264 21ur-5265 21ur-527 21ur-5275 21ur-5276 21ur-5277 21ur-5278 21ur-5279 21ur-5280 21ur-5285 21ur-5287 21ur-5288 21ur-5289 21ur-5294
21ur-5295 21ur-5297 21ur-5298 21ur-530 21ur-5301 21ur-5305 21ur-5306 21ur-5309 21ur-531 21ur-5310 21ur-5313 21ur-5314 21ur-5315 21ur-5316 21ur-5319 21ur-5323 21ur-5325 21ur-5327 21ur-5329 21ur-533 21ur-5332 21ur-5333 21ur-5334 21ur-5336 21ur-5337
21ur-5340 21ur-5341 21ur-5343 21ur-5345 21ur-5346 21ur-5349 21ur-5353 21ur-5356 21ur-536 21ur-5361 21ur-5364 21ur-5366 21ur-5369 21ur-5371 21ur-5375 21ur-5376 21ur-5377 21ur-5379 21ur-5380 21ur-5381 21ur-5383 21ur-5384 21ur-5386 21ur-5387 21ur-5388
21ur-5389 21ur-539 21ur-5391 21ur-5394 21ur-5395 21ur-5396 21ur-5397 21ur-5398 21ur-5401 21ur-5408 21ur-5409 21ur-541 21ur-5411 21ur-5412 21ur-5415 21ur-5416 21ur-5419 21ur-5420 21ur-5427 21ur-5435 21ur-5436 21ur-544 21ur-5440 21ur-5442 21ur-5445
21ur-5446 21ur-5447 21ur-5448 21ur-5449 21ur-5450 21ur-5454 21ur-5455 21ur-5457 21ur-5459 21ur-5460 21ur-5463 21ur-5464 21ur-5465 21ur-5467 21ur-5470 21ur-5472 21ur-5479 21ur-548 21ur-5487 21ur-5489 21ur-549 21ur-5491 21ur-5492 21ur-55 21ur-5503
21ur-5504 21ur-5506 21ur-5507 21ur-5509 21ur-5510 21ur-5515 21ur-5516 21ur-5517 21ur-5518 21ur-5519 21ur-552 21ur-5520 21ur-5521 21ur-5523 21ur-5524 21ur-5525 21ur-5528 21ur-5531 21ur-5532 21ur-5533 21ur-5535 21ur-5536 21ur-5537 21ur-554 21ur-5544
21ur-5545 21ur-5546 21ur-5547 21ur-5549 21ur-5550 21ur-5557 21ur-5558 21ur-556 21ur-5560 21ur-5563 21ur-5565 21ur-5568 21ur-5569 21ur-5570 21ur-5575 21ur-5576 21ur-5580 21ur-5584 21ur-5588 21ur-559 21ur-5590 21ur-5594 21ur-5595 21ur-5597 21ur-5599
21ur-56 21ur-560 21ur-5600 21ur-5601 21ur-5608 21ur-5611 21ur-5614 21ur-5615 21ur-5616 21ur-5617 21ur-5618 21ur-562 21ur-5624 21ur-5629 21ur-5632 21ur-5633 21ur-5635 21ur-564 21ur-5640 21ur-5641 21ur-5642 21ur-5643 21ur-5645 21ur-5647 21ur-5648
21ur-5649 21ur-565 21ur-5656 21ur-5657 21ur-5659 21ur-5661 21ur-5664 21ur-5666 21ur-5667 21ur-5670 21ur-5672 21ur-5675 21ur-5676 21ur-5677 21ur-568 21ur-5680 21ur-5684 21ur-5690 21ur-5692 21ur-5694 21ur-5695 21ur-5697 21ur-5698 21ur-5703 21ur-5704
21ur-5706 21ur-5708 21ur-5709 21ur-5711 21ur-5712 21ur-5713 21ur-5718 21ur-5719 21ur-5720 21ur-5722 21ur-5724 21ur-5727 21ur-5729 21ur-5732 21ur-5734 21ur-5741 21ur-5743 21ur-5744 21ur-5747 21ur-5753 21ur-5760 21ur-5761 21ur-5763 21ur-5764 21ur-5765
21ur-5769 21ur-5770 21ur-5772 21ur-5777 21ur-5780 21ur-5784 21ur-5788 21ur-579 21ur-5790 21ur-5791 21ur-5793 21ur-5797 21ur-5799 21ur-58 21ur-5800 21ur-5802 21ur-5804 21ur-5808 21ur-5817 21ur-5818 21ur-582 21ur-5820 21ur-5822 21ur-5826 21ur-5829
21ur-5831 21ur-5832 21ur-5836 21ur-5842 21ur-5846 21ur-5847 21ur-5849 21ur-585 21ur-5854 21ur-5856 21ur-5857 21ur-5858 21ur-5862 21ur-5863 21ur-5864 21ur-5866 21ur-5867 21ur-5869 21ur-587 21ur-5871 21ur-5874 21ur-5879 21ur-588 21ur-5881 21ur-5882
21ur-5886 21ur-589 21ur-5890 21ur-5893 21ur-5897 21ur-5899 21ur-59 21ur-5900 21ur-5902 21ur-5903 21ur-5909 21ur-591 21ur-5911 21ur-5912 21ur-5915 21ur-5916 21ur-5917 21ur-5918 21ur-592 21ur-5928 21ur-5933 21ur-5934 21ur-5937 21ur-5939 21ur-5941
21ur-5942 21ur-5943 21ur-5946 21ur-5948 21ur-5949 21ur-595 21ur-5954 21ur-5955 21ur-5957 21ur-5958 21ur-5960 21ur-5961 21ur-5962 21ur-597 21ur-5971 21ur-5972 21ur-5978 21ur-5983 21ur-5984 21ur-5988 21ur-5993 21ur-5995 21ur-5999 21ur-6001 21ur-6002
21ur-6006 21ur-6008 21ur-6010 21ur-6016 21ur-6017 21ur-6020 21ur-6025 21ur-6027 21ur-6029 21ur-6030 21ur-6033 21ur-604 21ur-6042 21ur-6045 21ur-6050 21ur-6052 21ur-6056 21ur-6057 21ur-6060 21ur-6062 21ur-6065 21ur-6066 21ur-6067 21ur-6072 21ur-6078
21ur-6085 21ur-6087 21ur-6088 21ur-6091 21ur-6092 21ur-6094 21ur-6097 21ur-610 21ur-6100 21ur-6104 21ur-6105 21ur-6106 21ur-6107 21ur-6108 21ur-611 21ur-6115 21ur-6116 21ur-612 21ur-6120 21ur-6121 21ur-6127 21ur-6131 21ur-6132 21ur-6134 21ur-6137
21ur-6138 21ur-614 21ur-6140 21ur-6142 21ur-6144 21ur-6146 21ur-6147 21ur-6151 21ur-6152 21ur-6153 21ur-6154 21ur-6158 21ur-6159 21ur-6163 21ur-6164 21ur-6168 21ur-6169 21ur-617 21ur-6170 21ur-6174 21ur-6176 21ur-6179 21ur-6181 21ur-6183 21ur-6187
21ur-619 21ur-6191 21ur-6194 21ur-6197 21ur-6199 21ur-620 21ur-6200 21ur-6201 21ur-6202 21ur-6204 21ur-6205 21ur-6212 21ur-6214 21ur-6218 21ur-6219 21ur-6222 21ur-6223 21ur-6227 21ur-6234 21ur-624 21ur-6240 21ur-6242 21ur-6245 21ur-6246 21ur-6247
21ur-6249 21ur-625 21ur-6250 21ur-6251 21ur-6253 21ur-6255 21ur-6257 21ur-6263 21ur-6265 21ur-6267 21ur-627 21ur-6273 21ur-6274 21ur-6276 21ur-6277 21ur-6278 21ur-6279 21ur-6281 21ur-6284 21ur-6285 21ur-6286 21ur-629 21ur-6292 21ur-6296 21ur-6298
21ur-6300 21ur-6304 21ur-6305 21ur-6308 21ur-6310 21ur-6311 21ur-6312 21ur-6313 21ur-6315 21ur-6316 21ur-6317 21ur-6318 21ur-6320 21ur-6324 21ur-6326 21ur-6327 21ur-6329 21ur-633 21ur-6330 21ur-6332 21ur-6333 21ur-6339 21ur-634 21ur-6344 21ur-6347
21ur-6348 21ur-6349 21ur-6352 21ur-6354 21ur-6356 21ur-6357 21ur-6359 21ur-636 21ur-6360 21ur-6361 21ur-6362 21ur-6367 21ur-637 21ur-6373 21ur-6378 21ur-638 21ur-6380 21ur-6382 21ur-6383 21ur-6386 21ur-6388 21ur-639 21ur-6400 21ur-6401 21ur-6407
21ur-6415 21ur-6416 21ur-6417 21ur-642 21ur-6420 21ur-6423 21ur-6425 21ur-6426 21ur-6428 21ur-6429 21ur-643 21ur-6430 21ur-6432 21ur-6435 21ur-6436 21ur-6442 21ur-6444 21ur-6445 21ur-6446 21ur-6449 21ur-6451 21ur-6452 21ur-6453 21ur-6457 21ur-6459
21ur-646 21ur-6460 21ur-6461 21ur-6462 21ur-6464 21ur-6465 21ur-6467 21ur-6470 21ur-6472 21ur-6475 21ur-6478 21ur-648 21ur-6480 21ur-6483 21ur-6484 21ur-6486 21ur-6487 21ur-6488 21ur-6489 21ur-6493 21ur-6496 21ur-65 21ur-650 21ur-6508 21ur-6509
21ur-6519 21ur-652 21ur-6523 21ur-6528 21ur-6529 21ur-6530 21ur-6534 21ur-6535 21ur-6537 21ur-6538 21ur-6540 21ur-6541 21ur-6544 21ur-6546 21ur-6549 21ur-6553 21ur-6554 21ur-6557 21ur-6558 21ur-6561 21ur-6564 21ur-6567 21ur-6568 21ur-657 21ur-6570
21ur-6571 21ur-6572 21ur-6573 21ur-6575 21ur-6576 21ur-658 21ur-6582 21ur-6593 21ur-6595 21ur-660 21ur-6601 21ur-6602 21ur-6603 21ur-6604 21ur-6606 21ur-6609 21ur-6610 21ur-6617 21ur-6618 21ur-6622 21ur-663 21ur-6630 21ur-6631 21ur-6632 21ur-6634
21ur-6635 21ur-6638 21ur-6640 21ur-6644 21ur-6646 21ur-6648 21ur-6649 21ur-6651 21ur-6656 21ur-6658 21ur-666 21ur-6662 21ur-6668 21ur-6669 21ur-6674 21ur-6676 21ur-668 21ur-6681 21ur-6683 21ur-6688 21ur-6689 21ur-6690 21ur-6692 21ur-6693 21ur-6695
21ur-6696 21ur-6697 21ur-6702 21ur-6709 21ur-671 21ur-6710 21ur-6714 21ur-6715 21ur-6721 21ur-6724 21ur-6727 21ur-6728 21ur-6731 21ur-6733 21ur-6739 21ur-674 21ur-6741 21ur-6742 21ur-6743 21ur-6746 21ur-6749 21ur-6754 21ur-6756 21ur-6760 21ur-6762
21ur-6765 21ur-6766 21ur-6768 21ur-6775 21ur-678 21ur-6782 21ur-6785 21ur-6786 21ur-6792 21ur-6793 21ur-6794 21ur-6795 21ur-6801 21ur-6802 21ur-6804 21ur-6805 21ur-6806 21ur-6809 21ur-681 21ur-6812 21ur-6817 21ur-6818 21ur-6822 21ur-6824 21ur-6828
21ur-6830 21ur-6834 21ur-6838 21ur-684 21ur-6840 21ur-6841 21ur-6850 21ur-6851 21ur-6852 21ur-6853 21ur-6854 21ur-6859 21ur-686 21ur-6863 21ur-6865 21ur-6866 21ur-6867 21ur-687 21ur-6871 21ur-6874 21ur-6878 21ur-6879 21ur-6884 21ur-6893 21ur-6894
21ur-69 21ur-6901 21ur-6905 21ur-6907 21ur-691 21ur-6915 21ur-6918 21ur-6919 21ur-692 21ur-6922 21ur-6924 21ur-6925 21ur-6928 21ur-693 21ur-6932 21ur-6933 21ur-6938 21ur-694 21ur-6943 21ur-6945 21ur-6949 21ur-6950 21ur-6954 21ur-6955 21ur-6958
21ur-6960 21ur-6967 21ur-697 21ur-6972 21ur-6973 21ur-6976 21ur-6978 21ur-698 21ur-6982 21ur-6985 21ur-6988 21ur-699 21ur-6993 21ur-6994 21ur-6996 21ur-700 21ur-7001 21ur-7002 21ur-7007 21ur-7009 21ur-7013 21ur-7018 21ur-7019 21ur-702 21ur-7021
21ur-7024 21ur-7025 21ur-7026 21ur-7030 21ur-7031 21ur-7034 21ur-7038 21ur-7039 21ur-704 21ur-7044 21ur-7049 21ur-7052 21ur-7055 21ur-7056 21ur-7057 21ur-7059 21ur-706 21ur-7063 21ur-7070 21ur-7071 21ur-7073 21ur-7074 21ur-7077 21ur-7080 21ur-7082
21ur-7084 21ur-7085 21ur-709 21ur-7091 21ur-7095 21ur-7099 21ur-710 21ur-7100 21ur-7105 21ur-7106 21ur-7109 21ur-711 21ur-7110 21ur-7112 21ur-7113 21ur-7115 21ur-7119 21ur-7125 21ur-7126 21ur-7127 21ur-7130 21ur-7133 21ur-7135 21ur-7136 21ur-7138
21ur-7139 21ur-7142 21ur-7146 21ur-7148 21ur-7150 21ur-7152 21ur-7156 21ur-7157 21ur-716 21ur-7161 21ur-7164 21ur-7167 21ur-7168 21ur-717 21ur-7173 21ur-7175 21ur-7178 21ur-7180 21ur-7184 21ur-7185 21ur-7189 21ur-7190 21ur-7192 21ur-7196 21ur-7198
21ur-72 21ur-7200 21ur-7206 21ur-721 21ur-7211 21ur-7213 21ur-7214 21ur-7217 21ur-7219 21ur-7223 21ur-723 21ur-7233 21ur-7235 21ur-7238 21ur-724 21ur-7243 21ur-7255 21ur-7257 21ur-726 21ur-7265 21ur-7270 21ur-7273 21ur-7274 21ur-7276 21ur-7279
21ur-728 21ur-7281 21ur-7282 21ur-7284 21ur-729 21ur-7290 21ur-7296 21ur-7297 21ur-7298 21ur-7299 21ur-73 21ur-7301 21ur-7302 21ur-7304 21ur-7306 21ur-7308 21ur-7311 21ur-7313 21ur-732 21ur-7320 21ur-7322 21ur-7323 21ur-7324 21ur-7326 21ur-7329
21ur-7330 21ur-7332 21ur-7333 21ur-7334 21ur-7340 21ur-7341 21ur-7343 21ur-7344 21ur-7345 21ur-735 21ur-7350 21ur-7353 21ur-7354 21ur-7355 21ur-7356 21ur-7362 21ur-7364 21ur-7365 21ur-7368 21ur-7369 21ur-737 21ur-7374 21ur-7376 21ur-7377 21ur-7379
21ur-7381 21ur-7389 21ur-739 21ur-7390 21ur-7391 21ur-7402 21ur-7403 21ur-7405 21ur-7409 21ur-741 21ur-742 21ur-7420 21ur-7423 21ur-7424 21ur-7431 21ur-7432 21ur-7433 21ur-744 21ur-7440 21ur-7442 21ur-7446 21ur-7448 21ur-745 21ur-7453 21ur-7456
21ur-7458 21ur-7459 21ur-7463 21ur-7467 21ur-7470 21ur-7475 21ur-748 21ur-7483 21ur-7484 21ur-7487 21ur-7488 21ur-7489 21ur-749 21ur-7490 21ur-7493 21ur-7497 21ur-7499 21ur-750 21ur-7500 21ur-7501 21ur-7503 21ur-7504 21ur-7505 21ur-7506 21ur-7507
21ur-7510 21ur-7512 21ur-7521 21ur-7522 21ur-7526 21ur-7528 21ur-7529 21ur-753 21ur-7530 21ur-7531 21ur-7533 21ur-7537 21ur-754 21ur-7540 21ur-7542 21ur-7545 21ur-7548 21ur-7549 21ur-7551 21ur-7557 21ur-7560 21ur-7563 21ur-7567 21ur-757 21ur-7575
21ur-7576 21ur-7579 21ur-758 21ur-7580 21ur-7585 21ur-7588 21ur-7590 21ur-7591 21ur-7593 21ur-7595 21ur-7596 21ur-76 21ur-7600 21ur-7602 21ur-7603 21ur-7604 21ur-7606 21ur-7608 21ur-7610 21ur-7614 21ur-7619 21ur-7620 21ur-7623 21ur-7630 21ur-7632
21ur-7633 21ur-7634 21ur-7636 21ur-7637 21ur-7648 21ur-765 21ur-7654 21ur-7655 21ur-7662 21ur-7665 21ur-7666 21ur-7667 21ur-7669 21ur-7673 21ur-7674 21ur-768 21ur-7680 21ur-7681 21ur-7684 21ur-7686 21ur-7687 21ur-769 21ur-7690 21ur-7691 21ur-7696
21ur-7699 21ur-770 21ur-7705 21ur-7711 21ur-7713 21ur-7714 21ur-7718 21ur-7719 21ur-772 21ur-7721 21ur-7722 21ur-7726 21ur-773 21ur-7734 21ur-7735 21ur-7736 21ur-7738 21ur-7749 21ur-7752 21ur-7755 21ur-7759 21ur-7761 21ur-7763 21ur-7765 21ur-7768
21ur-777 21ur-7770 21ur-7771 21ur-7780 21ur-7784 21ur-7790 21ur-7791 21ur-7793 21ur-7798 21ur-7799 21ur-7800 21ur-7802 21ur-7808 21ur-7809 21ur-7811 21ur-7813 21ur-7814 21ur-7816 21ur-782 21ur-7820 21ur-7821 21ur-7825 21ur-7826 21ur-7829 21ur-783
21ur-7831 21ur-7832 21ur-7833 21ur-7834 21ur-784 21ur-7841 21ur-785 21ur-7850 21ur-7852 21ur-7860 21ur-7862 21ur-7867 21ur-7870 21ur-7876 21ur-7878 21ur-7885 21ur-7886 21ur-789 21ur-7892 21ur-7893 21ur-7894 21ur-7896 21ur-7899 21ur-7905 21ur-7907
21ur-7911 21ur-792 21ur-7922 21ur-7924 21ur-7925 21ur-793 21ur-7930 21ur-7931 21ur-7934 21ur-7935 21ur-7937 21ur-7939 21ur-7944 21ur-7946 21ur-7947 21ur-7951 21ur-7953 21ur-7955 21ur-7959 21ur-7960 21ur-7964 21ur-7965 21ur-7968 21ur-797 21ur-7976
21ur-7977 21ur-7979 21ur-798 21ur-7980 21ur-7981 21ur-7986 21ur-7988 21ur-799 21ur-7991 21ur-7997 21ur-7999 21ur-80 21ur-800 21ur-8001 21ur-8004 21ur-8007 21ur-8008 21ur-801 21ur-8010 21ur-8012 21ur-8013 21ur-8014 21ur-8015 21ur-8018 21ur-8020
21ur-8023 21ur-8024 21ur-8025 21ur-8036 21ur-8038 21ur-804 21ur-8048 21ur-805 21ur-8052 21ur-8055 21ur-8056 21ur-8057 21ur-806 21ur-8060 21ur-8063 21ur-8064 21ur-8071 21ur-8072 21ur-8074 21ur-8077 21ur-808 21ur-8084 21ur-8090 21ur-8091 21ur-8092
21ur-8095 21ur-810 21ur-8102 21ur-8103 21ur-8104 21ur-8106 21ur-8108 21ur-8109 21ur-811 21ur-8110 21ur-8111 21ur-8112 21ur-8115 21ur-8117 21ur-8119 21ur-8120 21ur-8123 21ur-8127 21ur-8130 21ur-8131 21ur-8132 21ur-8138 21ur-8139 21ur-8140 21ur-8141
